SPEN (spen family transcriptional repressor)
Homo sapiens, ChEA3 tissue library, cervix

Content: genes co-expressed with the factor in samples of this tissue

Co-expressed genes (300):
LMTK2, MKI67, NCOA6, KIAA1671, NUP214, ZNF592, INO80, DDI2, PRRC2B, EP300, PPRC1, IGF1R, SLC7A1, POLR2A, KMT2D, FLNB, ZNF142, PHF12, SEC16A, TAB3, ABCC1, POLR1A, USP42, SLC46A1, GPATCH8,
EIF4G1, EDC4, TET3, DIDO1, TCOF1, CCDC88C, DSP, HEG1, ANKS1A, MTCL2, RAP1GAP2, SETD1B, MRTFB, MPRIP, DIAPH1, RAI1, ZNF335, MUC16, SRCAP, KMT2A, TMEM201, ARID1A, PRPF8, VAC14, CRIM1,
HUWE1, RRP12, GBF1, C15orf62, CTD-2302E22.5, PTPN14, URGCP, TRRAP, IGHMBP2, MNT, SF1, NSD1, TANC2, CELSR1, TJAP1, CDAN1, CARD10, TICRR, ATP2A2, EP400, CRTC3, ASXL1, SMG9, ATP11A, YLPM1,
TFAP2A, AMER1, DHX33, SDHAP2, ZNF746, ZNF609, SLC9A8, PDCD11, ATXN2L, MTOR, CEP250, TENT4A, RAPH1, CDK12, MICAL3, AHNAK2, TRIM25, GEMIN4, MN1, PHF8, GLG1, HERC2, BRD4, LRP8, MID1IP1,
DAG1, QSOX2, RFX7, ANGEL1, POM121, NPHP4, CH17-431G21.1, CREBBP, SRRM2, PABPC4, PRICKLE3, DHX37, MYBBP1A, HSPA5, PVR, AKAP1, QSER1, VAV2, CDK5RAP2, SRF, THSD4, BCOR, SPDYE3, NEURL1, CCNF,
ARHGAP39, POFUT1, NPIPB3, ANKRD18A, PELP1, DCAF1, TUBGCP3, CAP2P1, CLSTN1, RP11-384K6.6, LRP5, GTF3C1, NHSL3, PKP4, TSKU, FAT1, SLC6A9, ASXL2, PPP1R26, ANKRD17, KCNK5, PTGFRN, ZXDC, RUSC2, SLC16A13,
EMC1, SPTBN2, TLE3, PRDM11, SLC27A4, FANCC, CPSF7, MTSS2, PITPNM2, ZZEF1, ILF3, BEND3, URB2, PLEKHG3, HECTD4, SYVN1, SLC12A4, UBR4, SCARB1, NUP153, MTG2, LARP1, TCP11L1, CEP85, SHPK,
RP11-19G24.1, KLF13, SPTAN1, YEATS2, JAG2, CCDC85C, PDZD2, MACROH2A1, CLUH, TPST2P1, MYH9, IGSF3, RIPOR1, RPAP1, NCOR1, GNAO1, XYLT2, ANKFY1, SNRNP200, SLC45A4, OSMR, INCENP, GCN1, SUV39H1, OSBPL7,
CCDC120, RPS4XP17, CHD6, PLEC, EHMT1, TTC7A, CC2D1B, XPO6, SARM1, SLC35F6, TRIO, TTI1, SETD1A, CPNE6, MED22, HSPA8P15, SLC7A6, SH3BP5L, TUBGCP4, SIN3B, ABT1P1, DYNC1H1, CLN6, USP31, DGCR2,
UBE2O, ZDHHC5, RCC2, FUS, KCTD13, GSE1, CTPS1, KCNG2, CAMTA2, MRTFA, CAD, KANSL1, MORC2, TNPO2, SF3B3, UTP20, NUP210, FAM120C, ZFP41, DNAH1, RBM10, HM13, ACTG1P14, PRRC2C, NCOR2,
SDHAP3, PLXNA1, ACIN1, NLE1, ANGPTL7, PFAS, DPF2, POM121C, GPR135, NAT10, DOCK9, CUL9, NUTM2G, FZD5, ARHGAP17, ZNF740, BAIAP2L1, FOXK2, WNK1, HROB, TNRC6A, VPS13D, POLR3A, NOTCH1, SLC9A1,
SMG7, BRME1, STEAP3, GATAD2A, PRRC2A, COBL, RPRD2, SMC1A, JADE2, ZNRF3, TAF4, GRIN2C, SNX18P3, DDX31, ANKRD52, ADGRE5, USP54, ELAC2, COLGALT1, SPANXN1, KATNIP, ZNF507, RTEL1P1, CTD-2353N24.1, IGF2R
